thiosulfate transport
Schizosaccharomyces pombe, Gene Ontology annotations

The directed movement of thiosulfate into, out of or within a cell, or between cells, by means of some agent such as a transporter or pore.

Identifier: GO:0015709
Synonyms: thiosulphate transport
Parent terms: is a inorganic anion transport; is a sulfur compound transport
Aspect: biological process
Evidence codes: IEA electronic annotation

Genes annotated directly (1):
- oac1 (anion transporter): involved in, IEA
